Organism: Bos taurus
Source: Gene Ontology annotations
Aspect: biological process
Evidence codes: IBA biological aspect of ancestor

Genes annotated directly (2):
- SLC30A1 (solute carrier family 30 member 1): involved in, IBA
- SLC30A10 (solute carrier family 30 member 10): involved in, IBA

GO term: detoxification of zinc ion
Any process that reduces or removes the toxicity of zinc ion. These include transport of zinc away from sensitive areas and to compartments or complexes whose purpose is sequestration of zinc ion.
Identifier: GO:0010312
Parent terms: is a detoxification of inorganic compound; part of stress response to zinc ion
